Disease: peroxisome biogenesis disorder 3A
Species: Drosophila melanogaster
Database: Alliance of Genome Resources disease annotations
Description: A Zellweger syndrome that has material basis in homozygous or compound heterozygous mutation in the PEX12 gene on chromosome 17.
Identifier: DOID:0080478
Synonyms: PBD3A; peroxisome biogenesis disorder 3A (Zellweger)
Parent terms: is a peroxisomal biogenesis disorder; is a Zellweger syndrome
Evidence codes: IEA electronic annotation

Associated genes (1):
- Pex12 (Peroxin 12): implicated via orthology, IEA based on PEX12 (Hsa)
